nucleoside triphosphate biosynthetic process
Canis lupus familiaris, Gene Ontology annotations

The chemical reactions and pathways resulting in the formation of a nucleoside triphosphate, a compound consisting of a nucleobase linked to a deoxyribose or ribose sugar esterified with triphosphate on the sugar.

Identifier: GO:0009142
Synonyms: nucleoside triphosphate anabolism; nucleoside triphosphate biosynthesis; nucleoside triphosphate formation; nucleoside triphosphate synthesis
Parent terms: is a biosynthetic process; is a nucleoside triphosphate metabolic process
Child terms with annotated genes: GTP biosynthetic process (15); UTP biosynthetic process (14); CTP biosynthetic process (20); ATP biosynthetic process (71); ITP biosynthetic process (1)
Aspect: biological process
Evidence codes: IBA biological aspect of ancestor; IEA electronic annotation; ISS sequence or structural similarity

Genes annotated directly (2):
- AK1 (adenylate kinase 1): involved in, IEA
- NME2 (non-metastatic cells 2, protein (NM23B) expressed in): involved in, IBA; ISS

Genes annotated directly: involved in, IBA (12):
- AK3 (adenylate kinase 3)
- NME4 (NME/NM23 nucleoside diphosphate kinase 4)
- LOC102155863 (nucleoside diphosphate kinase A-like)
- A0A8I3NY31
- LOC102157398 (GTP:AMP phosphotransferase AK3, mitochondrial-like)
- LOC102151128 (nucleoside diphosphate kinase, mitochondrial-like)
- LOC102156116 (nucleoside diphosphate kinase A-like)
- AK4 (adenylate kinase 4)
- A0A8I3NAJ9
- NME1 (non-metastatic cells 1, protein (NM23A) expressed in)
- A0A8I3PX73
- LOC483943 (nucleoside diphosphate kinase A-like)

Further genes annotated to more specific terms (84):
- A0A8I3MA15
- A0A8I3MB71
- A0A8I3MKT0
- A0A8I3N0R2
- A0A8I3N318
- A0A8I3N496
- A0A8I3N5P6
- A0A8I3NMI0
- A0A8I3NQ83
- A0A8I3NTN5
- A0A8I3NUP2
- A0A8I3NYX1
- A0A8I3NZZ6
- A0A8I3P208
- A0A8I3P3A2
- A0A8I3P5G0
- A0A8I3P7K9
- A0A8I3P9E7
- A0A8I3PC93
- A0A8I3PFP3
- A0A8I3PM93
- A0A8I3PUD1
- A0A8I3PXG0
- A0A8I3PYV1
- A0A8I3Q3L5
- A0A8I3Q3T4
- A0A8I3Q3V2
- A0A8I3QA49
- A0A8I3RTP7
- A0A8I3RUV0
- A0A8I3RXW2
- A0A8I3RYY3
- A0A8I3RZC5
- A0A8I3RZX0
- A0A8I3S1H3
- A0A8I3S4V2
- A0A8I3SBB6
- ATP5F1A (ATP synthase F1 subunit alpha)
- ATP5F1B (ATP synthase F1 subunit beta)
- ATP5F1C (ATP synthase F1 subunit gamma)
- ATP5F1D (ATP synthase F1 subunit delta)
- ATP5F1E (ATP synthase F1 subunit epsilon)
- ATP5MC1 (ATP synthase membrane subunit c locus 1)
- ATP5MC2 (ATP synthase membrane subunit c locus 2)
- ATP5MC3 (ATP synthase membrane subunit c locus 3)
- ATP5ME (ATP synthase membrane subunit e)
- ATP5MG (ATP synthase membrane subunit g)
- ATP5PF (ATP synthase peripheral stalk subunit F6)
- ATP5PO (ATP synthase peripheral stalk subunit OSCP)
- ATP6 (ATP synthase F0 subunit 6)
- ATP8 (ATP synthase F0 subunit 8)
- CAD (carbamoyl-phosphate synthetase 2, aspartate transcarbamylase, and dihydroorotase)
- COX11 (cytochrome c oxidase copper chaperone COX11)
- CTPS1 (CTP synthase 1)
- CTPS2 (CTP synthase 2)
- E2RHH8
- IMPDH1 (inosine monophosphate dehydrogenase 1)
- IMPDH2 (inosine monophosphate dehydrogenase 2)
- LOC100683222 (ATP synthase subunit e, mitochondrial-like)
- LOC100685007 (ATP synthase F(0) complex subunit C3, mitochondrial-like)
- LOC100855425 (ATP synthase subunit g, mitochondrial-like)
- LOC102151342 (ATP synthase subunit d, mitochondrial-like)
- LOC102151856 (ATP synthase subunit f, mitochondrial)
- LOC102154372 (ATP synthase F(0) complex subunit C2, mitochondrial-like)
- LOC102154486 (ATP synthase subunit g, mitochondrial-like)
- LOC102156885 (ATP synthase subunit g, mitochondrial-like)
- LOC119866701 (ATP synthase subunit g, mitochondrial-like)
- LOC119867101 (ATP synthase subunit alpha, mitochondrial-like)
- LOC119872230 (ATP synthase F(0) complex subunit B1, mitochondrial)
- LOC482600 (ATP synthase subunit d, mitochondrial-like)
- LOC608048 (ATP synthase subunit f, mitochondrial-like)
- LOC610725 (ATP synthase F(0) complex subunit C1, mitochondrial-like)
- MIMS2 (mitochondrial inner membrane scaffold 2)
- NME5 (NME/NM23 family member 5)
- NME6 (NME/NM23 nucleoside diphosphate kinase 6)
- NME7 (NME/NM23 family member 7)
- NME9 (NME/NM23 family member 9)
- NUDT2 (nudix hydrolase 2)
- STOML2 (stomatin like 2)
- TGFB1 (transforming growth factor beta 1)
- UCK1 (uridine-cytidine kinase 1)
- UCK2 (uridine-cytidine kinase 2)
- UCKL1 (uridine-cytidine kinase 1 like 1)
- UMPS (uridine monophosphate synthetase)
